Organism: Mus musculus (genes given as human orthologs)
Source: Harmonizome dataset ChEA Transcription Factor Targets 2022
Set type: transcription factor
Association: target gene-transcription factor associations from low-throughput or high-throughput transcription factor functional studies
Measurement: association by data aggregation

Genes (434):
A2M AAAS ACO1 ADA ADCK1 ADH7 ADHFE1 ADIPOR2 AGTRAP ALDH16A1 ALKBH5 AMACR ANAPC7 ANKMY2 AP3D1 APBB2 APOE APRT ARF6 ARHGAP27 ARHGEF12 ARL15 ARL6IP1 ARL6IP5 ARMC10
ARMC6 ARRDC2 ARSK ART1 ASB16 ASF1B ASNS ASXL1 ATF6 ATG10 B4GALNT4 BBC3 BCL3 BCL6 BCL9L BRCA2 BTBD1 C1QTNF9 C1RL CABP7 CACNB1 CALM2 CAMTA1 CAPNS1 CARTPT
CBX3 CCDC68 CCNA2 CCND1 CCNE1 CD38 CD63 CDC42EP4 CDKN1A CHKB CHMP2A CHMP4C CHRD CIC CISH CIT CLDN4 CLEC12A CLK2 CLYBL CMAS CMTM6 COBL COG4 CORO1C
CORO7 COX6C CPNE1 CPNE3 CPNE8 CRIPTO CROT CSF1 CSTF3 CTTN CUL3 CXXC1 CYB561 CYB5R2 CYP7B1 DALRD3 DCP1A DDAH1 DDB1 DDX3X DDX5 DDX51 DDX59 DENND4B DIDO1
DNAJA3 DNAJB11 DNAJC6 DNTTIP2 DPEP3 DYNLL1 EDNRB EEF1E1 EEF2K EFEMP2 EIF1 EIF2AK2 EIF2B5 EIF5A ELMOD2 ELOVL7 ENDOG EPHA7 EPHB4 ERF ERGIC2 ETV6 EYA1 EZH2 FABP3
FANCA FASN FASTK FBXL13 FBXL6 FBXO15 FBXO36 FBXW8 FCHSD2 FHOD3 FIGNL1 FLOT2 FN1 FOS FOXP4 FYTTD1 GALNS GCLC GCSH GFOD2 GFPT2 GJB3 GLDC GLS GMFG
GOLGA3 GPR146 GSR GTF2A2 GTPBP6 H6PD HCFC1R1 HCN3 HELB HELLS HERC2 HES5 HLTF HMGB2 HOOK2 HOXB13 HSD17B11 HSD3B7 HSP90B2P HSPA8 ICAM1 IER2 IER3 IER3IP1 IKZF4
IL6ST INSL6 IPPK IRF1 ITGB1 JAK3 JRK JUNB KATNB1 KCTD17 KIFC3 KLF9 KLHL24 KLK13 KPNA4 KRAS KRCC1 LAMA1 LAMA5 LDHB LEFTY2 LENG1 LGALS12 LIPC LMAN1
LPP LRP4 LRRC2 LRRC34 LSM4 LY6G6D MAP3K1 MAP3K14 MAPDA MARK4 MBD3 MCL1 MDC1 MDK MGAT4C MIDN MITD1 MLLT6 MORC1 MORN3 MOSPD3 MPND MRPL30 MRPL51 MRRF
MSX1 MT3 MTMR12 MYBL2 MYBPH MYC MYCN MYD88 NANOG NAPG NCAPD2 NDUFA13 NDUFA8 NDUFS7 NECAP2 NF2 NFAT5 NFKB1 NFKBIB NFU1 NFXL1 NIPSNAP3A NME1 NOC4L NOD2
NOL3 NOLC1 NPAS1 NR1D1 NR2F6 NRTN NUP153 NUP88 NUP98 NUPR1 NXT1 ODC1 OPLAH OSBPL1A P2RX4 PABPC1 PAK6 PAQR8 PARP16 PARP3 PCDH18 PCOLCE PDE9A PDK4 PDSS2
PHACTR4 PIH1D1 PIM1 PIPOX PKNOX1 PLIN4 PLSCR1 PNMA2 PNPLA1 PNPT1 POLR2F POU5F1 PPME1 PPP1CC PPP2R5B PPRC1 PRDX1 PRMT8 PRODH PROS1 PSEN2 PSMB2 PSMD3 PTEN PTGES3
PTMA PTPN6 PURA QTGAL RAB14 RAB3IL1 RAB5A RAPGEF1 RARS2 RBAK RBM18 RELB RFC5 RIOK2 RNF185 ROPN1L RPAIN RPAP1 RPL22 RPS10 RPS27A RPS28 RRN3 RRP9 RTN4
SAMD4B SBK1 SBNO1 SCAMP3 SCGB3A1 SCP2 SDHB SEC63 SEMA4B SERPINE1 SF3B3 SFI1 SH2D2A SH3BP1 SIGIRR SIRT2 SKAP2 SLC15A1 SLC16A6 SLC25A36 SLC25A4 SLC27A2 SLC41A1 SLC43A1 SLC6A7
SLC9A2 SMAD6 SMAD7 SMARCA1 SMG5 SMOC1 SNCG SNTA1 SNTB2 SNTG2 SOCS2 SOCS3 SOX2 SPATS1 SPC24 SPRY2 SPSB1 SSBP4 ST3GAL3 STAG1 STAT3 STK38 STX16 SULF2 SYN3
TAF1C TAL1 TBC1D15 TBC1D4 TCEA3 TCF4 TFAM TFG THAP1 THRAP3 TIPARP TMBIM1 TMED9 TMEM106A TMEM40 TMEM79 TNIP2 TOMM40L TOPORS TPD52 TRAPPC2L TRAPPC5 TRH TRIM25 TRIM6
TRIM71 TRIM72 TRIP12 TSSK6 TTK TULP3 TUT1 TWF1 U2AF1 UBE2L3 UBTD1 UCK2 UNC13A UPP1 USP32 USPL1 VDAC1 VILL VPS28 VPS4A VTI1A WDR55 WDR77 WFDC2 WHR1
WSB2 XPO1 ZBTB45 ZCWPW1 ZDHHC6 ZFP36 ZFP36L1 ZFP42 ZMPSTE24

Gene list: STAT3-1855785-MESCS-MOUSE
Study: PMID:1855785
